Organism: Homo sapiens
Source: GenCC gene-disease validity submissions

Genes (3):
- DTYMK (deoxythymidylate kinase): limited (autosomal recessive, Ambry Genetics)
- GUK1 (guanylate kinase 1): strong (autosomal recessive, PanelApp Australia) PMID:39230499
- POLG2 (DNA polymerase gamma 2, accessory subunit): moderate (semidominant, Illumina) PMID:11917141 PMID:16685652

Disease: mitochondrial DNA depletion syndrome
Identifier: MONDO:0018158
